# nucleolar part (GO:0044452)

Organism: Danio rerio
Source: FishEnrichr library GO Cellular Component 2018
Set type: genes annotated to a Gene Ontology cellular component

Genes (21):
polr1c, polr1d, nop58, polr1f, rpp21, polr2l, polr1b, polr2f, polr1a, polr1e, polr2ea, rpp30, nop56, fbl, polr2k, snu13a, polr2eb, polr2h, pop1, snu13b, polr1h
